ZBTB6 (zinc finger and BTB domain containing 6)
Homo sapiens, ChEA3 tissue library, liver

Content: genes co-expressed with the factor in samples of this tissue

Co-expressed genes (300):
ZFP91, RANBP6, SOCS4, GTF2A1, ZW10, EXOC5, ABRAXAS2, WDR3, FBXO45, RP4-800G7.3, GTF3C4, MFN1, ZNF510, PCYT1A, MSANTD4, TRIP12, PPP2R5E, PKN2, ZBTB26, KIAA1143, CNTF, NOC3L, EIF2S1, GOPC, SYNCRIP,
TNKS2, STRN, CAB39, FBXO28, FKTN, IDE, DDX6, ALKBH8, ENTPD7, PICALM, NAA30, YWHAG, ZNF45, CPSF2, IREB2, ZNF146, KCNIP4, CHUK, ZMPSTE24, DPY19L1, MFAP3, DIS3, RBM27, MATCAP2, ACAP2,
SPRTN, URB2, LEMD3, SLC30A6, PDCL, ZFR, UBE2E1, ANKIB1, ETF1, BTBD1, THAP12, ZMYM1, PRKCI, TUBB8P1, ANKRD13C, PLAA, PDCD6IP, NAA25, CCNT1, EXOC8, SCYL2, INTS2, AREL1, ACTR2, ZNF398,
ABCE1, RHOQP1, CHAMP1, DCAF17, NCBP1, ZSCAN12, SECISBP2L, RYK, ARCN1, ATP13A3, COPB2, RAB23, FBXO30, SELENOI, AP3M1, CSDE1, RINT1, CAND1, TOP2B, XPO4, UBE3C, DDX21, TNPO1, JRKL, HAUS6,
SIKE1, PURB, PTBP3, SMG8, UBE4A, TM9SF3, CLTC, OXSR1, SNX13, IPO7, DLG1, EIF3A, SMARCA5, KLHL9, MAK16, RC3H2, TEAD1, KRR1, ZNHIT6, TMEM168, SUZ12, SLC71A2, RAD23B, GTF2H3, ZNF12,
SP4, ERBIN, RCOR1, PPP1R8, KPNA4, ADAM17, PRPS1P2, DDX20, RBAK, PALS1, CTAGE7P, NKAPD1, PTAR1, SUMO2P19, SPTLC1, AHCTF1, MCMBP, TMX2P1, TWF1, KLHL11, SMIM13, PTPN11, VIRMA, KCTD9, G2E3,
AP000866.1, ZDHHC5, UBXN7, RAB5A, SMARCAD1, OSBPL8, ZSCAN20, NUDT21, COPS2, SRSF1, TAF2, TLK2, SRPK1, HEATR1, ETAA1, ATMIN, TBC1D12, KPNA1, TARS1, TASOR, G3BP2, POP1, QRFP, POLR2M, TBC1D23,
COPB1, HECTD1, GSK3B, BTBD7, DHX15, WDFY1, DNAJC13, GPATCH11, ZBTB41, BZW1, PIKFYVE, STAG1, AC084219.2, SEC23IP, HNRNPK, NAA50, RP11-173A8.2, SAMD8, ARHGEF12, FEM1B, TOGARAM1, MTX3, XPO1, DHX40, MKRN2,
C5orf22, BCLAF1, FUBP3, ZZZ3, PMS2, CDV3, TDG, ZNF484, RNF169, RP11-474D14.2, EPRS1, TASOR2, TOPORS, ATP7A, PAQR3, AKAP10, NBN, CAMSAP1, MTND3P23, RP11-526D8.11, ZNF227, LRRC40, SRGAP2D, SLC25A46, RP11-415I12.2,
NUP133, RP11-110I1.5, AC087163.2, CD2AP, UBP1, ZNF180, PPEF2, TRUB1, RLIM, HYCC1, IPO8, GEMIN5, PPAT, NRAS, SPAG9, FAM120A, TOPBP1, ZBTB44, RB1, OPA1, SGPP1, DPY19L1P2, G3BP1, RAB3GAP1, HSPA13,
XPOT, PP2D1, RP11-598P20.3, GABPA, U2SURP, MTCO3P29, ZNF17, RPL7AP2, ARHGAP5, PKDREJ, USP45, FYTTD1, TEX10, TSTD2, FANCM, MED23, TMEM263, PAK2, MKLN1, CEP120, RP11-613C6.4, ICE1, AGFG1, MEIS3P1, PIGN,
VEZF1, ZNF561, TFAM, NUP205, ITPRID2, RANBP2, CD274, TSLIG3A, NUP153, CYCSP24, CHD8, PRDM10, RP11-192M23.1, RP11-320L11.2, SP3, VEZT, NAA15, DESI2, RP11-210N13.1, UHMK1, SLK, FCF1, CEBPZ, COG5, EPM2AIP1
